FOXR1 (forkhead box R1)
Homo sapiens, ChEA3 tissue library, circulatory

Content: genes co-expressed with the factor in samples of this tissue

Co-expressed genes (300):
OR6C74, PRELID3BP2, IGLV2-34, RP11-5P18.3, ZDHHC20P2, RP11-23J9.3, RP11-339D20.1, OR10G6, RP11-126O22.5, CTB-147N14.7, OR52Q1P, RP11-147B8.4, FGF6, OTOP2, VDAC1P13, RP11-58H15.3, CFAP53P1, AC079325.5, RP11-147I11.1, CCR8, RP11-112L18.1, RP4-562J12.1, OR10J9P, DRC11L, NANOGP6,
RP11-126O22.8, LL22NC03-88E1.17, DKK4, RP11-216P6.2, PTCHD3P3, CTC-311G1.2, OTOP3, RP6-24A23.6, SPATA31D5P, RP5-891H21.5, RP11-288C17.3, IFNA22P, MRM3P2, RP11-11A9.1, RP11-408A13.2, TOPAZ1, LHX3, NDUFA5P8, MRGPRD, RP11-126O22.7, NDUFA5P6, CTC-412M14.6, GAL3ST1, OR52L2P, CTD-2526A2.5,
RFPL4AP7, AL133475.1, AF146191.8, KRTAP22-2, OR8U1, OR8U8, NDUFA5P7, RP11-728D14.6, IL6RP1, CDY22P, RP11-684B20.1, PABPC1L2B, XTBD1P3, CYP2C56P, MTCO2P31, OR4N5, RP11-10A7.1, EIF4EBP2P3, IGKV6D-41, RFC5P1, CTD-2105E13.6, RP3-343K2.4, GJB4, C2orf69P2, KCNA10,
RP11-310E22.6, HIGD1AP9, AC016831.6, WBP1LP6, NLRP9P1, OR9G9, MAGEA8, SLC4A1APP2, CTD-2117L12.3, FUT5, CRIP1P3, RP11-393B14.2, TLX3, OR4K5, FABP12, RP11-356O22.4, FAM90A28P, RP11-306K13.1, OR5D13, OR5A2, PRSS3P4, IFNWP9, AC005033.6, RP11-466G12.3, OR5AS1,
DNTT, RP11-67H24.1, AC073135.8, CICP6, RP11-344L21.1, PLA2G12B, OR5M11, SLC25A24P1, SGO1P2, NF1P9, RP11-287D1.3, KRT40, RP1-137F1.3, RP11-139F4.2, OR4D1, SRMS, LIN28AP1, RP11-274B21.5, EZH2P1, RP11-336F14.1, RP11-368M16.5, RHOXF1P3, RP11-463M16.5, TOMM22P5, RP11-132J14.3,
MTND2P40, VN1R5, SUMO2P15, OR4A15, NODAL, TRAV9-2, CYP4F24P, HELT, RP11-335E8.1, OR52K2, HSD3B2, HSD17B3, FCRL4, OR6C2, ZNF285BP, RP11-553L6.3, LRIT3, RP11-113K21.3, CYP2C19, RP11-126O22.6, COX8C, NLRP9, RP11-476C8.2, AIFM1P1, KRT8P38,
OSBPL9P4, MTCO3P16, YWHAQP7, AKR1B1P2, RP11-562I5.2, PDYN, CFL1P8, TRIM64B, AC005255.5, TRPC6P1, PSKH2, RP11-133L14.2, ATE1OSP, C1orf185, HLA-T, PGAM1P3, GJB5, CTRB2, IFNA21, RP11-277E18.2, GUCY2GP, OR2T35, RP11-798K23.3, HMGB4, SH2D4B,
ALG1L11P, TLR9, FBXO39, SLC8A2, ATP2B3, OR6T1, IFIT5, OR4M1, BRAP, BMP15, TRPM1, SLC22A12, RHO, RSPH6A, RARS1P1, INS-IGF2, OR5AC1, SLC6A13, HLA-U, RP11-686D22.2, GAL3ST2, KCMF1, RP11-497J7.4, BICD1P1, EDN3,
TECTA, RPL23P4, SP110, GABRR2, MTND1P3, PXT1, IFIT3, AC073069.2, SELENOV, NXF5, TEKT1, IFIT1, KIR2DL4, IFNA20P, ZNFX1, LY6G6C, ARL14, CTC-224D3.1, ABCB11, PGLYRP3, CMPK2, VN1R65P, RP11-169D4.4, RP11-6L6.2, RIGI,
ANKRD34C, RSAD2, SMTNL1, CTRB1, DMRTC2, CYP3A52P, C21orf140, OR10K2, ADAM5, SQSTM1, NEURL3, MX1, RP11-428O23.1, CTD-2537I9.19, KRT8P40, SERF1AP1, SERINC4, OAS3, RP11-342M1.6, RP11-885L14.1, EPSTI1, TLX2, UBQLNL, SVOPL, PRDM10,
TRAV29DV5, RP1-102E24.6, HERC6, ACTR3P3, GPR152, PRR35, UNC5CL, SALL4P5, RP11-564C24.1, TRAJ18, TLK2, CTC-479C5.6, EDDM3B, TDRD7, SAMD9, RP11-382B18.6, GPATCH1, RP11-1319K7.1, RP11-195E2.2, AKR1C6P, POLR3C, CLRN2, RP11-2C24.5, RP11-64D22.5, PYY,
USP36, MX2, OASL, GHC-602D8.2, DTX3L, SPEM1, RP11-44N21.2, STX1A, RP11-445O16.2, RIOK3P1, RP11-561N12.5, PRR32, RP11-126O22.2, ERN1, RCC2P8, MORF4L2P1, RP11-589M4.2, OAS2, USP18, AC007551.2, MC5R, ENDOU, IFIH1, OR10J7P, MIA-RAB4B
